Organism: Escherichia coli K-12
Source: Gene Ontology annotations
Aspect: biological process
Evidence codes: IBA biological aspect of ancestor; IDA direct assay; IEA electronic annotation; IMP mutant phenotype

Genes annotated directly (1):
- asnS (asparagine--tRNA ligase): acts upstream of or within, IMP PMID:1425658; IDA PMID:1544480; IMP PMID:334719 | involved in, IEA; IBA

GO term: asparaginyl-tRNA aminoacylation
The process of coupling asparagine to asparaginyl-tRNA, catalyzed by asparaginyl-tRNA synthetase. The asparaginyl-tRNA synthetase is a class-II synthetase. The activated amino acid is transferred to the 3'-OH group of an asparagine-accetping tRNA.
Identifier: GO:0006421
Parent terms: is a tRNA aminoacylation for protein translation
